# ACUUAAU

Organism: Mus musculus
Source: miEAA, miRBase Seed family mature

microRNAs (1):
- mmu-miR-3066-3p
